# perisynaptic extracellular matrix

Organism: Canis lupus familiaris
Source: Gene Ontology annotations
Aspect: cellular component
Evidence codes: IBA biological aspect of ancestor; IEA electronic annotation

The portion of the extracellular matrix that lies within the perisynaptic space.

Genes annotated directly (3):
- TNC (tenascin C): located in, IEA
- ACAN (aggrecan): is active in, IEA
- TNN (tenascin N): is active in, IBA | located in, IEA

Further genes annotated to more specific terms (6):
BCAN, HAPLN1, HAPLN2, HAPLN4, NCAN, VCAN

Identifier: GO:0098966
Synonyms: extrasynaptic extracellular matrix; perisynaptic ECM
Parent terms: is a synapse-associated extracellular matrix
Child terms with annotated genes: perineuronal net (7)
